GO term: ATPase binding
Species: Saccharomyces cerevisiae S288C
Database: Gene Ontology annotations
Description: Binding to an ATPase, any enzyme that catalyzes the hydrolysis of ATP.
Identifier: GO:0051117
Parent terms: is a enzyme binding
Aspect: molecular function
Evidence codes: IBA biological aspect of ancestor; IDA direct assay; IPI physical interaction

Genes annotated directly (6):
- NUP116 (FG-nucleoporin NUP116): enables, IPI with AFG2 PMID:23185031
- RLP24 (ATPase-activating ribosome biosynthesis protein): enables, IPI with AFG2 PMID:23185031; IPI with AFG2 PMID:24371142
- STF1 (ATPase-binding protein): enables, IDA (has input proton-transporting ATP synthase complex) PMID:2172220
- STV1 (H(+)-transporting V0 sector ATPase subunit a): enables, IBA
- UBX5 (DNA protein crosslink repair co-factor UBX5): enables, IDA PMID:38401542
- VPH1 (H(+)-transporting V0 sector ATPase subunit a): enables, IBA
